# Decreased specific antibody response to unconjugated polysaccharide vaccine

Organism: Homo sapiens
Source: Human Phenotype Ontology gene annotations

A reduced ability to synthesize postvaccination antibodies against unconjugated polysaccharides in vaccines, as measured by antibody titer determination following vaccination.

Genes with this phenotype in their diseases (5):
- CARD11 (caspase recruitment domain family member 11): BENTA disease (OMIM:616452, 2/2)
- ITPR3 (inositol 1,4,5-trisphosphate receptor type 3): immunodeficiency 133 (OMIM:621254, 2/2)
- B2M (beta-2-microglobulin): hypoproteinemia, hypercatabolic (OMIM:241600, 2/2)
- SEC61A1 (SEC61 translocon subunit alpha 1): immunodeficiency, common variable, 15 (OMIM:620670, 9/9)
- TRAF3 (TNF receptor associated factor 3): immunodeficiency 132B (OMIM:621096, 6/6)

Further genes annotated to more specific terms (13):
PTCRA TNFRSF13C CASP8 IKBKG HYOU1 CD19 ICOS CORO1A IRAK4 TNFRSF13B SASH3 CR2 RNF31

Identifier: HP:0410299
Parent terms: is a Decreased specific antibody response to vaccination
Child terms with annotated genes: Complete or near-complete absence of specific antibody response to unconjugated pneumococcus polysaccharide (6); Partial absence of specific antibody response to unconjugated pneumococcus polysaccharide (8)
